Organism: Homo sapiens
Source: ENCORI (starBase), predicted sites supported by Argonaute CLIP-seq

Targets (292):
KCTD16 GNA12 OTUD7B RBM38 RPRD1A AMOTL1 SRF POLE ZNF91 FBXL5 TPRG1L FHOD1 ENGASE HEG1 CBX2 CKAP4 B4GALT6 ING5 CYTH1 DCBLD1 CDC42EP1 NDST1 DDX11 KLHL24 SRSF1
ZNF561 FBXO10 DNAJC16 TNRC6A KPNA4 METTL9 MBNL1 TUB FGFR3 KCTD2 CLIP2 PRKAR1A TCF25 NTAQ1 CUL2 PRKCD SGPL1 PACS1 USP24 FAM168B ARL5B FNBP1 ARFGEF2 NDUFA5 SNURF
POLR1B MAP3K11 ITPRIP MVB12B GATAD2A UNC5A QSOX2 TNRC6B DGKD NELFA MAPK1IP1L MAP4 TSC1 NUS1 TLE3 PEAK1 EIF2B4 CBLL1 STARD7 MTM1 DNAJC11 ZNF543 PMP22 TP53INP1 PCGF3
DCBLD2 MTMR3 ATP11A LRATD1 BTG3 ETS1 DPF3 LDLRAP1 HDAC7 AKT2 ACTR1A NPTX1 PSAP RNF19A EGFR KXD1 RAD54L2 DKK3 NENF PHF19 RSF1 PWWP3A LAMTOR4 ELL2 CHD2
KHNYN PTTG1IP GPRC5A KLF12 ATP5MJ MADD RHBDL3 FAM168A COG3 TFAP4 CDC25A ZNF618 MAML1 TRABD BRD3 KDM4A ARK2N ZCCHC14 CCSER2 TUBA1A CSTB RAB12 CLN8 MYH9 CHLSN
POFUT1 AMD1 ARF3 ORAI2 BCL6 SOCS4 CROT DHX33 SLC1A4 PDXK EPHA4 PLS3 PWWP2B TSNAX ZNF282 SLC41A3 FRS2 B4GALT5 FHL1 SGK1 TMEM184A GFOD1 MGLL LRCH4 STRN3
AP5B1 ZNF410 VOPP1 BTN2A1 CTTN USP6NL RAC1 DOCK9 NOM1 CCNL1 TMEM170B BCL9 ENO2 NPIPB5 MYO1C GTF2E2 SLMAP VAMP2 PPM1A BRI3 PTPN2 CRY2 SPOCK2 RPRD1B SLC7A2
E2F1 RPL28 MCU SMAP2 CTSB DMPK MLEC ZNF236 NACC1 PAK4 SUN1 ARHGAP35 COX19 BACE2 UBXN7 ANKRD13C EDC3 DCTD THRA SV2A NUCKS1 BCL7B NAB2 TFDP1 PIGA
RETREG3 TET3 SNCB SLC6A17 PCNX1 DCAF7 SPRY4 ID3 RGMB TLNRD1 MBP DPYSL2 GTPBP1 SCRN1 VGLL4 C8orf82 ID2 VPS4A GPRIN1 LRRC24 CLTC RPL27A EXD2 ATXN7 SLC45A4
SMAD7 EFCAB14 ANKRD9 FAM53B PELI1 CA12 GALNT17 GNAQ COL7A1 TPM4 DAAM1 CTDSP1 PTMA PEX14 UTP25 ZNF598 SH3BP4 BET1L ZBTB34 ZNF652 MIA3 CANT1 IL6 EDEM1 WASF3
BRI3BP EEF2K SLC7A1 ZBTB18 PIM3 NPTXR RREB1 LONRF1 ANTXR2 POFUT2 SMIM8 STARD4 NACC2 SNRPN USP31 IGF1R CIC MTUS1 AGAP1 ATP2A2 HIC1 MGAT4B CTC1 FZD4 ENSA
PDE4A DPYSL3 STX16 MTMR12 RUFY3 WDR82 AC005520.1 ACBD7 CAMSAP1 VCF1 TRPC4AP METTL21A PAFAH1B1 PRMT1 PLP1 MED15 PHF2

microRNA: hsa-miR-574-3p
